Hallux Valgus
Rattus norvegicus, Rat Genome Database disease ontology annotations

Lateral displacement of the great toe (HALLUX), producing deformity of the first METATARSOPHALANGEAL JOINT with callous, bursa, or bunion formation over the bony prominence.

Identifier: DOID:9008589
Synonyms: Hallux Abductovalgus
Parent terms: is a Foot Deformities
Child terms with annotated genes: CHITAYAT SYNDROME (1)
Evidence codes: ISO sequence orthology

Genes annotated directly (18):
- Dpyd (dihydropyrimidine dehydrogenase): ISO from ClinVar PMID:10071185
- Kctd7 (potassium channel tetramerization domain containing 7): ISO from ClinVar PMID:22606975
- Zfyve26 (zinc finger FYVE-type containing 26): ISO from ClinVar PMID:25741868
- Efemp1 (EGF-like fibulin extracellular matrix protein 1): ISO from ClinVar PMID:28492532
- Sptan1 (spectrin, alpha, non-erythrocytic 1): ISO from ClinVar PMID:25741868
- Dnase1l3 (deoxyribonuclease 1L3): ISO from ClinVar PMID:25741868
- Piezo2 (piezo-type mechanosensitive ion channel component 2): ISO from ClinVar
- Ddx3x (DEAD-box helicase 3, X-linked): ISO from ClinVar PMID:25741868
- Crebbp (CREB binding lysine acetyltransferase): ISO from ClinVar PMID:25741868
- Trio (trio Rho guanine nucleotide exchange factor): ISO from ClinVar PMID:25741868
- Smc1a (structural maintenance of chromosomes 1A): ISO from ClinVar PMID:20635401
- Camk2a (calcium/calmodulin-dependent protein kinase II alpha): ISO from ClinVar
- Mrtfb (myocardin related transcription factor B): ISO from ClinVar PMID:37013900
- Wwc3 (WWC family member 3): ISO from ClinVar PMID:25741868
- Actg1 (actin, gamma 1): ISO from ClinVar PMID:25741868
- Ash1l (ASH1 like histone lysine methyltransferase): ISO from ClinVar
- Ofd1 (Ofd1 centriole and centriolar satellite protein): ISO from ClinVar PMID:25741868
- Sin3a (SIN3 transcription regulator family member A): ISO from ClinVar PMID:25741868

Further genes annotated to more specific terms (1):
Erf
